Phenotype: RNA absent from cell during meiosis
Species: Schizosaccharomyces pombe
Database: PomBase single-locus phenotype annotations
Description: A cell phenotype in which the amount of RNA measured in a cell is too low to detect during one or both meiotic nuclear divisions. Total RNA or a specific RNA may be affected.
Identifier: FYPO:0003372
Synonyms: RNA absent from cell during meiotic nuclear division; transcripts absent from cell during meiosis; undetectable cellular RNA level during meiosis
Parent terms: is a RNA absent from cell during meiotic cell cycle

Genes whose perturbation gives this phenotype (3):
- mei3 (meiosis inducing protein Mei3;protein Mei3): mei3delta (deletion, transcript expression level) PMID:11739793
- mei4 (DNA-binding forkhead transcription factor, meiotic Mei4): mei4delta (deletion, transcript expression level) PMID:12786945; mei4delta (deletion, transcript expression level) PMID:11405625
- rep1 (MBF transcription factor activator Rep1): rep1delta (deletion, transcript expression level) PMID:8168486
